Organism: Homo sapiens
Source: ChIP-Atlas target genes
Method: ChIP-seq peaks within 1 kb of the transcription start site, averaged over public experiments; at most 1,000 genes are listed

Genes ranked by mean peak score (1000):
IQSEC3, XKR7, NPAS4, HTR5A, GLRA1, TDRD7, RAB37, L1CAM, CELSR3, SNAP25, CPLX2, BARHL1, EPHA10, CHGB, LHFPL5, CHRNB2, HAL, H4C5, MAPK8IP2, SLC39A3, MTRNR2L2, IRF9, SCRT1, C2, H4C3,
SLC45A4, NTSR2, H4C15, H4C14, IL15RA, CCDC107, H4C4, VGF, VWC2L, SRRM3, H4C2, CCDC92B, CDK5RAP1, ANK1, H2BC4, H2AC6, H4C12, BLCAP, TTLL4, PLEKHM3, H4C8, FBRS, PTPRN, ACSL1, NRSN1,
NPPB, SCRT2, PRMT5, VNN3P, LRRC59, INTS12, GSTCD, H4C11, GDAP1L1, RCL1, GRM1, MTRNR2L8, FAM227B, DTWD1, SST, TANK, P4HA1, MRPL44, MMP24, IPO4, SCGN, NME1-NME2, NME1, KCNK12, MIPOL1,
MARCHF4, STAT3, CA5A, OGDHL, GTF3C3, RGPD8, RGPD6, RGPD5, STX16, ASF1A, FGA, WDR74, PGBD5, PGAM5, MIS18BP1, CYB5R4, ZNF555, FRA10AC1, DNAJC5, UNC80, PEX3, ADAT2, KIFC3, RABGGTA, TMEM181,
MTIF2, MIA2, CCDC88A, KCTD18, GFOD1, TIPARP, HEMK2, FAHD2A, SEPTIN9, SVOP, NDUFAF5, ESF1, SLC12A5, HMGN4, TRIP4, LARP1, WTAP, SOD2, COL21A1, CWC25, ARHGAP24, USP4, GATAD2A, SLC25A10, HES3,
KNL1, RTKN, MMAA, MED23, FAM117B, BAIAP2, RBM45, DDX18, CX3CL1, KATNA1, ARSB, STMN3, DNAJC6, UTP14C, PIWIL2, PUS10, PEX13, RFFL, RAD54L2, OPA1, NRL, DCAF11, WDR36, SLC25A21, SULT1A4,
SULT1A3, NDUFAF1, HP, RPS7, SMG8, MTF2, TTC31, PGC, ANKRD1, DPY19L4, C3orf86P, NKD1, PPARGC1A, GSTA4, ANGPTL8, UGT2A3, CPPED1, TSPAN10, NPLOC4, DUS1L, FOXJ3, TMEM242, FBXO4, TSLIG3A, IL1RN,
CRH, SLC7A5, ADGRG3, STX18, HSD17B11, PDE4C, CHGA, RAB14, GSN, NLRC4, KCNH6, ZC3H6, LOC110384692, C4B, C4B_2, C4A, NDUFS7, FUT5, RTN4, MFF, CDIP1, ADAP1, LONP2, ABCC11, ARHGAP45,
CBFA2T2, ASAH1, RANBP2, COX16, TTI2, CCNC, SEZ6, WASHC2C, METTL9, SH3PXD2A, EXOC2, R3HCC1, DRG2, NDUFAF4, KLHL32, MITD1, CTCF, OSBPL6, DDX1, ATXN2L, VPS25, G6PC3, ZNF165, KANSL3, SNRPB2,
PRKCE, CCR6, SCFD1, NHLRC1, ZFYVE16, PACSIN2, CUL9, COPS7B, PKP4, SHANK2, PPP1CB, UAP1, SAXO2, GRIA2, EFL1, HIBADH, AEBP2, YARS1, S100PBP, EPB41L4B, RHBDD1, IRS1, EBAG9, CDC73, VTA1,
TRIM74, NMBR, NEURL2, CTSA, HDAC2, AP3S2, PIEZO1, SNRPB, DNPEP, NDUFC2-KCTD14, NDUFC2, HAAO, USPL1, HMGB1, UBE2B, TBC1D19, CDKL3, PDHB, CENPA, TACO1, RGPD2, RGPD1, CSTF1, AURKA, GOT2,
SUN2, KDM1A, TM4SF5, NUF2, ANKRD40, POLR2C, NGEF, SLC33A1, RPL27, S100A8, GTF2B, PCK1, FOXA2, AARS2, SSBP1, MRPL39, CUEDC1, DSTYK, SMIM30, RRP15, NAT8, KXD1, ITPK1, USP30, SF3B6,
MTHFD2L, IQGAP2, FAM228B, MRPS18C, HELQ, TMEM101, HEATR5A, COX20, SLAIN2, CFAP20, SERPINA11, PLAAT5, MEIS1, LCK, FRMD3, TMEM230, TMEM161B, SF3A3, PIP5K1A, DHRS4, ALG10B, MBNL2, HPCAL1, TIMM17A, SEZ6L2,
RTTN, HPR, EPOP, CLGN, ASPHD1, ANKS4B, NDUFAB1, EIF2D, LRMDA, SLC9B2, CERCAM, DCAF10, USP54, TIGD2, RNF149, RING1, GLTPD2, GAMT, DAGLB, ILF2, GRM2, AGMAT, SAR1B, NLE1, CYBA,
PSMD3, NUP54, GNG4, EVI5, ZSCAN12, PTPRS, KHDRBS1, NDUFS3, KRTAP10-6, KBTBD4, TRIB1, MDP1, TK1, LDAH, KMT2C, NDUFA12, TRIM50, PARP2, KCNH4, DNAJB2, ANXA5, TBL1X, OXSM, NGLY1, IDH3B,
F2, AJUBA, PARL, MRPS31, CCR7, TMEM170B, TCIRG1, HRH3, MRPS10, ZER1, PDE1C, JAML, H4C16, BMS1, ABT1, TRDMT1, TIGD1, EIF4E2, CCNL1, SMIM8, SLC7A6OS, PRMT7, DHRS13, DCP1A, CTNNB1,
THTPA, STAT1, IFT38, ANKRD31, FAM162A, MIX23, AQR, IFT56, NOXA1, KDM3A, EEF2K, KHK, ETV4, EIF1AD, BANF1, C8A, SLC7A6, AIG1, AGT, RBBP5, ACSL5, RNF213, SLC71A1, CHN2, AASS,
ZNF391, RFC1, STK40, POLR3E, LTBR, C4BPB, TEFM, MARCHF8, FTCDNL1, UTP3, SLC9D1, SPATA2, PIGL, DCUN1D2, RGL1, KIF3B, ARPC5, NOL7, RBSN, NET1, F7, ACOX2, MRPL40, MRPL19, HIRA,
GTF2H2C, GTF2H2, TRIM44, ZNF461, BHLHA15, RPL38, PCYT2, AHSG, ZNF468, WDR11, SEC14L1, NEK2, MOB4, MNAT1, DHDDS, DBI, C2orf76, AAR2, ZSCAN9, MRPL3, IL18R1, C6orf136, ALKBH2, SPIDR, MRPL16,
HINT3, FBXO48, APLF, TRMT61B, NABP1, PIGU, KLHL5, CDC16, WTIP, VAMP5, WDR27, TNFSF4, TCF12, PRMT9, CRLS1, C6orf120, DUS2, DDX28, SEC24A, GTF2H2C_2, DNAJC2, TATDN3, NSL1, NFKBIA, PSMF1,
MTDH, MRM3, GLOD4, XRN2, TBCD, CHRM4, ABCC6, NINL, EDC4, WNK4, LCAT, ZC3H15, STEAP2, SLC44A1, SNX17, SEC14L4, NID1, NADK2, EIF2B4, NFILZ, SARAF, RALGAPA1, PXT1, KCTD20, POLDIP3,
NR0B2, DGKD, RETSAT, RAPGEF6, PRRG2, PFKM, NUDT15, NOSIP, FASTKD1, TSFM, SLC24A1, KIFC1, INTS14, ACSL6, TAF5, NFE2L2, GARS1, AURKAIP1, AP3B2, UBE2Q1, TRIM46, SMARCD2, KRTCAP2, IMPDH2, HEXIM1,
NSUN5, MAML3, SLC51B, POLR2J3, GREB1, FAT4, FAN1, DTD2, RPTOR, PAFAH2, NQO2, NOC4L, DDX51, CLK1, CLDN14, ACY3, TAB1, MRPL58, DSP, UBOX5, NFIB, MC1R, FASTKD5, BNIP1, TTC4,
NDUFS4, TSLIG3B, AGK, NUP107, TNFRSF21, KRR1, COMMD1, TF, CBLL1, TRMT6, MCM8, EIF2B3, MISO1, TM9SF1, STAT6, S100A2, RAB5IF, CTNNBL1, BACC1, ZNF77, PIP4P1, FGG, C3, WDR24, PLXNB1,
INTS5, PPFIA3, NPDC1, C19orf73, VRK2, SORT1, NUP35, ITPR1, TMA16, RHOT2, KPNA7, RPL37, CFAP418, ATP5MC2, ZNF205, RTF2, ZNF292, NCOA7, MAN2C1, KCTD3, GINS1, PSMD9, MGST2, HPD, TSR3,
SACM1L, GNPTG, COMMD2, COBLL1, ZCCHC4, VWA7, DDX19A, TUBGCP3, IMP4, COQ9, CMTR2, CIAPIN1, VMA22, CBS, ZCCHC3, TMEM41A, SNAP47, JMJD4, TJAP1, SCAMP5, NUP153, MST1, CAPG, NXF1, STK25,
PCK2, ESCO1, ARPC2, TTC39C, TOB2, RUNDC3A, MRPL52, FASTKD2, EIF3F, UGT2B10, TMEM248, SLC35A3, HBQ1, VILL, MTHFD1L, FITM2, IARS1, GJA10, FLCN, CAMLG, ZNFX1, SLC25A51, SEC23A, NAB2, FAM76B,
CEP57, AHCY, VPS9D1, TEAD1, SCAND1, FMNL3, CCAR2, A2M, VARS2, TVP23B, TMEM140, RASSF10, NSA2, LAMTOR5, GFM2, ZNF827, VTN, SARM1, RALGAPB, HPCA, PCID2, CUL4A, COPS4, TOP3B, PRLR,
CLVS1, RPL5, NSFL1C, KIAA1586, DPP9, ARHGEF12, SMLR1, RNMT, POLR1H, HUS1, MIMS1, C19orf53, ARHGEF10L, TRIM67, LSM2, KCNB1, IFNGR1, GOLGA7, CCDC12, TAF11, ANKS1A, SLC30A6, PHF10, UNC13A, RPF2,
PPP1R3E, PPIP5K2, PLS1, GIN1, G6PC1, CCDC6, PHACTR4, ZNF608, RBM28, OSER1, FKBP7, DNAJB12, DHRS2, CAST, NECAP2, IKZF3, H2BC17, H2AC17, ERLIN2, CALM2, ATP7B, ALG11, GFPT1, CPSF1, C2CD5,
ARRB1, TOX4, RAB2B, ISOC1, GPR78, EAPP, CYP3A43, CTXN2, C17orf75, ASPH, UBE2N, SPTSSA, NSUN4, LSG1, SEC24B, RIF1, PRRC2B, ITGAV, DEF6, ANKAR, VPS33A, LMO7, ITGB3BP, EFCAB7, LOC388282,
IFT46, SLC35F5, SECISBP2L, HGD, SLX9, SMAD7, PFAS, FAM133B, ZNF444, TRIAP1, SREK1IP1, RNF125, DNAJC25-GNG10, DNAJC25, CWC27, PDGFB, GALK2, DOK4, COPS2, MRPS23, FAM107B, ABCA3, TENT5A, SPINK1, NOP58,
MRPL38, HID1, TXNDC9, SELENOP, EIF5B, CHMP7, ZNF23, SPOP, RUVBL1, EFR3A, EEFSEC, TAMM41, PGRMC2, CPNE9, CHD8, PHF3, IST1, GRK5, RBM12, PRDX1, MVP, MT2A, ICAM1, GCFC2, E2F6,
CPNE1, ACTR3, ABCB6, YJU2, SH2B1, HNF1A, ANKRD12, UCHL5, UBE2D1, RO60, GINS3, DNAJC19, ALDH3A2, STOML2, NOC3L, TUT1, TMEM184A, YBX3, TVP23C, HPX, DDHD2, AUNIP, DYNLT2, PCGF5, ERMARD,
SVIP, NANP, HAX1, UNC93A, STAT5B, FLOT1, YIPF2, TIMM29, THAP9, SYN3, SEC31A, ATRN, WDR70, TMEM259, SSNA1, ANAPC2, STT3A, KDM5B, FAM120B, DUSP28, DIAPH1, D2HGDH, BPTF, ANKMY1, TMEM170A,
SH3GL1, KIF12, EEIG1, ARL6IP1, ANP32E, ZSCAN30, ZNF878, PRKRA, PJVK, ABCD3, UGT2B4, RPS8, NR2F6, ZFYVE27, UBE2R2, RPAP3, PLD6, EXOSC6, TTC5, SLC30A5, RPS6, PYURF, PIGY, MYH7B, MRPL53,
IL7, HERC3, GSS, GPN1, FRG1, FAM186A, CCT4, CCDC121, BICDL1, WDR48, SCN11A, RBMS1, INO80B, PPP6R1, NUDT3, NAF1, ISG20, SLC25A13, CSTPP1, SIRT4, PBK, MRPS15, KRTAP3-1, TBPL1, SPRYD7,
SCAMP1, RNF43, SLX1B, SLX1A, KLHL20, IER5, HS3ST2, BOLA2-SMG1P6, BOLA2B, BOLA2, TCFL5, SLC22A23, KLHDC1, IL32, TIMM22, SDHAF3, RPL31, RCOR3, NIT2, LRWD1, LARS2, BTG1, ALKBH4, ZNF700, YIPF3,
TMEM208, SCG3, POLR1C, MTRNR2L9, FBXL9P, DMAP1, PIKFYVE, DSCC1, AIP, PRICKLE4, HIF1AN, HEBP2, FRS3, B4GAT1, ARL8B, APOB, ZKSCAN2, TRMO, SNRPC, RRP1, HNMT, ZSCAN25, ZNF473, YTHDF2, YIF1A,
VRK3, TBCEL-TECTA, TBCEL, STEAP1, SERPINB6, PPIG, PLAG1, CHCHD7, TDRP, MCOLN1, HIP1, CLCN7, CASC3, ZBTB4, SLC25A3, RPS15, POLR2A, ENTPD8, CYP27A1, PANK1, NR2F1, ACSL3, SLC16A1, SERPINB8, RAD50

Factor: ZNF219 (zinc finger protein 219)
